Organism: Homo sapiens
Source: miEAA, NPInter mature

microRNAs (80):
hsa-miR-202-3p, hsa-miR-551b-5p, hsa-miR-15b-5p, hsa-miR-30c-1-3p, hsa-miR-548l, hsa-miR-421, hsa-miR-30d-3p, hsa-miR-485-3p, hsa-miR-30e-3p, hsa-miR-3185, hsa-miR-590-3p, hsa-miR-497-3p, hsa-miR-454-3p, hsa-miR-377-3p, hsa-miR-664a-3p, hsa-miR-548b-3p, hsa-miR-374b-3p, hsa-miR-200a-3p, hsa-miR-889-3p, hsa-miR-551a, hsa-miR-16-1-3p, hsa-miR-374a-3p, hsa-miR-135a-3p, hsa-miR-490-3p, hsa-miR-431-5p,
hsa-miR-582-3p, hsa-miR-125a-3p, hsa-miR-6884-5p, hsa-miR-424-5p, hsa-miR-5688, hsa-miR-375-3p, hsa-miR-3074-3p, hsa-miR-579-3p, hsa-miR-4272, hsa-miR-30a-3p, hsa-miR-3666, hsa-miR-1244, hsa-miR-195-3p, hsa-miR-144-3p, hsa-miR-298, hsa-miR-412-3p, hsa-miR-615-3p, hsa-miR-589-3p, hsa-miR-495-3p, hsa-miR-200a-5p, hsa-miR-3133, hsa-miR-1208, hsa-miR-1246, hsa-miR-301b-3p, hsa-miR-1305,
hsa-miR-4325, hsa-miR-369-3p, hsa-miR-3167, hsa-miR-139-3p, hsa-miR-4295, hsa-miR-34b-3p, hsa-miR-30b-3p, hsa-miR-141-3p, hsa-miR-4319, hsa-miR-1914-3p, hsa-miR-221-3p, hsa-miR-19b-1-5p, hsa-miR-505-3p, hsa-miR-4318, hsa-miR-106b-3p, hsa-miR-892a, hsa-miR-3162-5p, hsa-miR-301a-3p, hsa-miR-2054, hsa-miR-3065-3p, hsa-miR-1290, hsa-miR-876-3p, hsa-miR-496, hsa-miR-503-3p, hsa-miR-3125,
hsa-miR-338-3p, hsa-miR-130b-3p, hsa-miR-1253, hsa-miR-130a-3p, hsa-miR-125b-5p

microRNA set: ANKRA2
